Gene list: Thyroxine biosynthesis
Species: Homo sapiens
Database: Harmonizome dataset Reactome Pathways 2024
Link: https://reactome.org/PathwayBrowser/#/R-HSA-209968
Set type: pathway
Association: protein-pathway associations from curated pathways
Measurement: association by literature curation

Genes (10):
DIO1, DIO2, DUOX1, TPO, SLC5A5, IYD, CGA, DUOX2, DIO3, TSHB
